Set: Familial Lcat Deficiency
Species: Homo sapiens
Database: Harmonizome dataset DisGeNET Gene-Disease Associations
Link: https://www.disgenet.org/browser/0/1/0/C4087498
Set type: disease
Association: gene-disease associations curated from genetic association studies
Measurement: genetic association by data aggregation from genome-wide association and other genetic association studies

Genes (8):
- CAD (carbamoyl-phosphate synthetase 2, aspartate transcarbamylase, and dihydroorotase)
- GPR162 (G protein-coupled receptor 162)
- APOA1 (apolipoprotein A1)
- ALB (albumin)
- APOB (apolipoprotein B)
- LCAT (lecithin-cholesterol acyltransferase)
- LPAR1 (lysophosphatidic acid receptor 1)
- APOE (apolipoprotein E)
